Disease: biotinidase deficiency
Species: Xenopus tropicalis
Database: Alliance of Genome Resources disease annotations
Description: A multiple carboxylase deficiency that involves a deficiency in biotinidase as the body is not able to use biotin and results in biotin deficiency, and has material basis in homozygous or compound heterozygous mutation in the BTD gene on chromosome 3p25.
Identifier: DOID:856
Synonyms: biotinidase deficiencies; BTD deficiencies; BTD deficiency; BTD-RELATED CONDITION; deficiency of biotinidase; juvenile-onset multiple carboxylase deficiency
Parent terms: is a autosomal recessive disease; is a multiple carboxylase deficiency
Evidence codes: IEA electronic annotation

Associated genes (1):
- btd (biotinidase): implicated via orthology, IEA based on BTD (Hsa), Btd (Mmu)
